# CA13_119, allen brain

Organism: Homo sapiens
Source: Human Reference Atlas ASCT+B tables
Organ: allen brain
References: Siletti, Kimberly et al. 2022. "Transcriptomic diversity of cell types across the adult human brain." bioRxiv. https://doi.org/10.1101/2022.10.12.511898; https://doi.org/10.1101/2022.10.12.511898

Gene markers (2):
CTXND1, RP11-153I24.5

Located in: hippocampal gyrus (formation)
